Transcription factor: IRF4 (interferon regulatory factor 4)
Species: Homo sapiens
Database: ChEA3 tissue library, cervix
Content: genes co-expressed with the factor in samples of this tissue

Co-expressed genes (300):
PCDHGA10 RIPOR2 ICAM2 NOX4 TNRC6C RNF122 PCDHGB6 HS3ST3B1 ANKS1B ZNF836 RP11-339B9.1 RP11-680E19.1 CSF2RA SLC29A4 RP11-217O12.1 DAPL1 TRPM8 NTNG2 AICDA EYA1 CTSW OR8B7P CABYR TRIM38 CACNA1D
MED15P9 ZNF688 ZNF660 RBPJ SHOX AGBL2 ARHGEF26 VRK3 HIF3A RBFOX3 RPL29P25 HEPACAM NAALADL2 NANOG HOXA5 NEUROD1 GPLD1 RBM43 LDAF1 CRPPA RP11-154D6.2 RP11-38O23.4 EFCAB11 PDE6B ERAP2
ATP8A2 CRB1 PCDHGA6 TPSB2 ZSCAN4 TSPOAP1 RHD FKBP9P1 ABCB5 FAM124A CD226 PLA2G2D FAM110B HRG RSPH10B2 UNGP1 ZNF570 BTBD9 PCYT1B ACE KLHDC1 TNNT2 COMP ACVR2A LIN52
SLC35G5 ANKS4B ZNF483 NIFKP4 ADA2 ZNF280B DPF3 NOVA1 ADTRP CEBPZOS IL12RB1 ZNF414 ZNF285 KB-1980E6.2 PEAK3 AC010287.1 TRMT9B SLC15A1 PIGX BTBD7P1 ZNF333 PDE11A RP11-354K4.1 DAW1 DPP6
C16orf54 SHISA2 GPRIN3 SLC3A1 RSRC1 RAB12 DOK2 CT55 ZNF331 MORN3 LRRC27 PTGIR ICA1L FAM149A SDC3 SLC26A4 RP11-15G8.1 RSPH10B USP27X PCDHB11 ARID3A CNKSR2 LRRC74B SYT14 ZBTB3
SPMIP5 ANK3 RARRES2 ID2 B3GNT7 CCR4 ENTPD1 TDRD12 DPPA4 RP11-44M6.3 PPIL6 CD180 ACSL6 FAM171B MOGAT3 ARHGAP6 RPSAP48 AFMID MOV10L1 FMN1 RPS6KA6 RP4-569D19.5 MIR9-1HG CTC-479C5.12 PCDH9
TMSB4X RP11-451G4.2 SAMD15 FILIP1 AC083899.1 PPARA RPL21P135 LLNLF-187D8.1 BTN3A2 CD3G SPATA4 DNMT3A GPM6B CHSY1 S1PR2 NKX3-1 AC010886.2 GPR35 SDK2 KCNJ3 ENPP1 CDH7 TBPL1 CDH6 KCNMB1
ZNF286B GALM TMEM105 SHANK1 CCNDBP1 PARD6B BOC RND1 CD33 VMAC ADRB1 JAM2 ZBTB20 SSH1 FOXP2 RPS3AP46 LANCL3 AC004386.4 NEDD9 KLLN RGN CTD-3105H18.18 RPS3AP5 TRIM22 MAS1
SLC25A48 UBE2QL1 SLC16A10 SLC17A8 CELF4 ZNF385D RP11-503N18.5 CPEB1 MYO3B TMBIM4 ABC7-42418200C9.1 LRRC2 RPS27L RPL22P11 ZNF100 BORCS7 FRMPD1 BROX CARD8 MAP3K7CL FBXO48 STAG2 BEND2 ANKRD45 C9orf78
GCM1 CNR2 ITPRIPL1 SPACA7 LRRC4C GRIA4 CEP41 CACNA1A MARVELD2 HTATSF1P1 CD34 AC074141.3 VN1R76P ZNF615 EMX2 EMCN KRT42P IRX2 FBXL17 MRPS17P1 ASGR1 MIXL1 IGF1 GDF5 LRRC37A
LMO3 AP005901.1 TBR1 AC002429.5 SLC60A2P1 SLC36A3 CCDC69 RPS2P45 TNFSF15 RP11-93O17.2 SCYL3 TMEM239 ELAVL3 KCNMB4 NOVA2 SIX3 PRCP RP11-350G24.2 LYPD4 TNFRSF25 AC008686.1 N4BP2L1 MARVELD3 NEK5 GLDN
SATB1 U2AF1L4 RP11-24B13.2 RP5-994D16.11 MSX1 SLCO1A2 RP5-928E24.4 SLC2A4 HMGN1P14 FAM184B TLCD2 CDKL1 FIS1 FOXJ1 FAM117A RP11-820K3.2 TIPE1 RP11-788M5.3 SERAC1 UQCRHL PER2 ZSWIM1 SERINC5 MS4A10 KLHL26
